GO term: regulation of Arp2/3 complex-mediated actin nucleation
Species: Gallus gallus
Database: Gene Ontology annotations
Description: Any process that modulates the frequency, rate or extent of actin nucleation mediated by the Arp2/3 complex and interacting proteins.
Identifier: GO:0034315
Parent terms: is a regulation of actin nucleation
Regulates: regulates Arp2/3 complex-mediated actin nucleation
Child terms with annotated genes: negative regulation of Arp2/3 complex-mediated actin nucleation (5); positive regulation of Arp2/3 complex-mediated actin nucleation (6)
Aspect: biological process
Evidence codes: IBA biological aspect of ancestor; IEA electronic annotation

Genes annotated directly (1):
- AP1AR (adaptor related protein complex 1 associated regulatory protein): involved in, IEA

Genes annotated directly: involved in, IBA (5):
- ARFIP1 (ADP ribosylation factor interacting protein 1)
- ARFIP2 (ADP ribosylation factor interacting protein 2)
- CARMIL1 (capping protein regulator and myosin 1 linker 1)
- PICK1 (protein interacting with PRKCA 1)
- RLTPR (RGD motif, leucine rich repeats, tropomodulin domain and proline-rich containing)

Further genes annotated to more specific terms (11):
- HIP1R (huntingtin interacting protein 1 related)
- WASF2 (WAS protein family member 2)
- FCHSD2 (FCH and double SH3 domains 2)
- CTNNA2 (catenin alpha 2)
- NCKAP1 (NCK associated protein 1)
- WASF3 (WASP family member 3)
- WASF3L (WASP family member 3 like)
- WDR63 (WD repeat domain 63)
- GMFB (glia maturation factor beta)
- CYFIP1 (cytoplasmic FMR1 interacting protein 1)
- CORO1B (coronin 1B)
